Phenotype: ovary hemorrhage
Species: Mus musculus
Database: Mouse Genome Informatics, Mammalian Phenotype annotations of single-gene genotypes
Description: presence of bleeding in the ovary
Identifier: MP:0004834
Synonyms: ovarian haemorrhage; ovarian hemorrhage; ovary haemorrhage
Parent terms: is a internal hemorrhage; is a abnormal ovary physiology; is a genital hemorrhage

Genes whose perturbation gives this phenotype (9):
- Arid4a (AT-rich interaction domain 4A): Arid4a<tm1Alb>/Arid4a<tm1Alb> PMID:18728284
- Cyp19a1 (cytochrome P450, family 19, subfamily a, polypeptide 1): Cyp19a1<tm1Esi>/Cyp19a1<tm1Esi> PMID:10875266; Cyp19a1<tm1Toda>/Cyp19a1<tm1Toda> PMID:11431142
- Efna5 (ephrin A5): Efna5<tm1Ddmo>/Efna5<tm1Ddmo> PMID:26672804
- Esr1 (estrogen receptor 1 (alpha)): Esr1<tm1Ksk>/Esr1<tm1Ksk> PMID:10342864; Esr1<tm2.1Gsc>/Esr1<tm2.1Gsc> PMID:19574448; Esr1<tm1.1Gust>/Esr1<tm1.1Gust> PMID:22800760; 1 more
- Fanca (Fanconi anemia, complementation group A): Fanca<tm1Wong>/Fanca<tm1Wong> PMID:12913077
- Fshr (follicle stimulating hormone receptor): Fshr<tm1Hht>/Fshr<+> PMID:20172968; Fshr<tm1Hht>/Fshr<tm1Hht> PMID:20172968
- Hsf2 (heat shock factor 2): Hsf2<tm1Mmr>/Hsf2<tm1Mmr> PMID:12032072
- Inha (inhibin alpha): Inha<tm1Bay>/Inha<tm1Bay> PMID:1448148
- Nr1h3 (nuclear receptor subfamily 1, group H, member 3): Nr1h3<tm1Djm>/Nr1h3<tm1Djm> PMID:19325005
